# oxoglutarate dehydrogenase deficiency

Organism: Mus musculus
Source: Alliance of Genome Resources disease annotations
Evidence codes: IEA electronic annotation

An amino acid metabolic disorder that is characterized by infantile and pediatric onset basal ganglia-associated movement disorders, hypotonia, developmental delays, ataxia, and seizures and that has material basis in homozygous mutation in the oxoglutarate dehydrogenase gene (OGDH) on chromosome 7p13.

Associated genes (2):
- Ogdh (oxoglutarate (alpha-ketoglutarate) dehydrogenase (lipoamide)): implicated via orthology, IEA based on OGDH (Hsa), Ogdh1 (Dme)
- Ogdhl (oxoglutarate dehydrogenase-like): implicated via orthology, IEA based on Ogdh1 (Dme)

Identifier: DOID:0081326
Synonyms: 2-alpha-ketoglutarate dehydrogenase deficiency; 2-ketoglutarate dehydrogenase deficiency; alpha-ketoglutarate dehydrogenase deficiency; ALPHA-KGD DEFICIENCY; OGDHD; OGDH-RELATED DISORDER
Parent terms: is a autosomal recessive disease; is a amino acid metabolic disorder
